nuclear envelope organization
Candidozyma auris, Gene Ontology annotations

A process that is carried out at the cellular level which results in the assembly, arrangement of constituent parts, or disassembly of the nuclear envelope.

Identifier: GO:0006998
Synonyms: nuclear envelope organisation
Parent terms: is a membrane organization; part of nucleus organization; part of endomembrane system organization
Child terms with annotated genes: nuclear membrane organization (12)
Aspect: biological process
Evidence codes: IEA electronic annotation

Genes annotated directly: acts upstream of or within, IEA (4):
CJI97_001931, B9J08_003396, B9J08_001616, CJI97_002496

Further genes annotated to more specific terms (11):
- B9J08_002137
- B9J08_003324
- B9J08_001115
- B9J08_003050
- B9J08_001018
- B9J08_003878
- B9J08_002420
- B9J08_001036
- B9J08_000511
- B9J08_003360
- B9J08_004068
